SLA2
Homo sapiens, Harmonizome dataset Pathway Commons Protein-Protein Interactions

Src-like-adaptor 2. This gene encodes a member of the SLAP family of adapter proteins. The encoded protein may play an important receptor-proximal role in downregulating T and B cell-mediated responses and inhibits antigen receptor-induced calcium mobilization. This protein interacts with Cas-Br-M (murine) ecotropic retroviral transforming sequence c. Two transcript variants encoding distinct isoforms have been identified for this gene. [provided by RefSeq, Jul 2008] (NCBI Entrez Gene Database, 84174)

Link: http://www.ncbi.nlm.nih.gov/gene/84174
Set type: interacting protein
Association: protein-protein associations from low-throughput or high-throughput protein-protein interaction data
Measurement: association by data aggregation

Genes (177):
ADRA1B, AGA, AHSG, ALB, AMPD3, AP1M1, AP4E1, APOA1, APOA2, APOA4, APOC1, APOC2, APOC3, APOE, ATM, BBC3, CABLES1, CACNA1I, CAMTA1, CBL, CD247, CDC45, CDCP1, CEP44, CFB,
CFD, CFH, CHKB, CLCA2, CNOT1, CRB1, CROT, CSF1, CST3, CXCR1, CXCR2, DCC, DCD, DDB1, DERL1, DGKG, DICER1, DMD, ERBB2, EXOC6, F2, F7, FGA, FN1, GAB1,
GABBR1, GARIN5B, GCN1, GFAP, GJC2, GRAP2, GSN, HBA2, HP, HPX, IGDCC4, IGHG1, IGKC, IL10, IL10RA, IL10RB, IL11, IL11RA, IL12RB1, IL12RB2, IL13, IL13RA1, IL13RA2, IL15, IL15RA,
IL17A, IL17F, IL18, IL1A, IL2, IL20RA, IL21, IL23A, IL2RA, IL2RB, IL3RA, IL4, IL4R, IL5, IL5RA, IL6, IL6R, IL6ST, IL7, IL9, IRS1, IRS2, ITGA2, ITGB5, ITIH1,
JARID2, KCNMA1, KIAA0232, KIT, KLK3, KRT1, KRT10, KRT13, KRT14, KRT16, KRT5, KRT6A, KRT6B, KRT9, LAMC2, LAT, LDB3, MET, MIA2, MYL4, MYLK3, NCOA3, NLRC4, NPHS1, OBSL1,
OR2T6, OR3A2, OR8D2, PALB2, PCDH1, PCED1B, PDE4B, PDZRN4, PEG3, PF4V1, PHC3, PLA2G4F, PLAG1, PPBP, PRSS1, PRSS3, QTRT2, RANBP2, RANBP3, RESF1, RLF, RYR2, SACS, SCAF1, SCN5A,
SERPING1, SETX, SGO2, SH3BP5, SHC1, SLC1A5, SLC25A13, SLC9A8, SMURF2, SORBS3, SOS1, SOS2, SPAST, SPATA31A7, ST13, THRAP3, TIAM1, TLN2, TRAPPC11, TSC22D1, TTN, TTPAL, TTR, UBC, ZAP70,
ZNF232, ZNF292
